Organism: Drosophila melanogaster
Source: Gene Ontology annotations
Aspect: biological process
Evidence codes: IBA biological aspect of ancestor; IDA direct assay; IEA electronic annotation; IMP mutant phenotype; ISS sequence or structural similarity

Genes annotated directly (5):
- CG8569 (uncharacterized protein): involved in, IBA
- dre4 (dre4): involved in, ISS; IBA
- Ndf (Nucleosome-destabilizing factor): involved in, IDA PMID:29759984; IBA
- spt4 (spt4): involved in, IEA
- Spt6 (Spt6): involved in, IMP PMID:17174895; IMP PMID:19279664; IEA

GO term: transcription elongation-coupled chromatin remodeling
A chromatin remodeling process that reestablishes the chromatin structure following the passage of RNA polymerase II during transcription elongation, thus preventing cryptic transcription initiation.
Identifier: GO:0140673
Synonyms: co-transcriptional chromatin reassembly; euchromatin maintenance during transcription elongation; maintenance of chromatin integrity during transcription elongation by RNAPII; maintenance of transcriptionally active chromatin during transcription elongation; transcription elongation coupled chromatin remodeling; transcriptional elongation-coupled chromatin remodeling
Parent terms: is a chromatin remodeling; part of transcription elongation by RNA polymerase II
